Relations of Homo sapiens DNAJB9 in curated interaction databases, through Pathway Commons

DNAJB9 interacts with ADAM10 (BioGRID) [PMID 33961781]; ADAM19 (BioGRID) [PMID 33961781]; ADGRG1 (BioGRID) [PMID 33961781]; AGRN (BioGRID) [PMID 33961781]; ANAPC10 (HPRD) [PMID 15456888]; APP (IntAct/BioGRID) [PMID 28514442, 33961781]; ARB2A (BioGRID) [PMID 33961781]; ARSK (BioGRID) [PMID 33961781]; ATP5PD (BioGRID) [PMID 33957083]; B4GALT3 (BioGRID) [PMID 33961781]; BCAP31 (BioGRID) [PMID 33957083]; BMP1 (BioGRID) [PMID 33961781]; BRINP3 (IntAct/BioGRID) [PMID 28514442, 33961781]; CALR (BioGRID) [PMID 33957083]; CALU (BioGRID) [PMID 33957083]; CANX (BioGRID) [PMID 33957083]; CEACAM8 (BioGRID) [PMID 33961781]; CELSR1 (BioGRID) [PMID 33961781]; CEMIP (BioGRID) [PMID 33961781]; CERCAM (BioGRID) [PMID 33961781]; CHRNB4 (BioGRID) [PMID 33961781]; CHST12 (BioGRID) [PMID 33961781]; CHST14 (BioGRID) [PMID 33961781]; CHST5 (BioGRID) [PMID 33961781]; CHST6 (IntAct/BioGRID) [PMID 28514442, 33961781].
DNAJB9 interacts with CKAP4 (BioGRID) [PMID 33957083]; CLEC18A (IntAct/BioGRID) [PMID 26186194, 28514442, 33961781]; CLPTM1 (BioGRID) [PMID 33961781]; CNTNAP3 (BioGRID) [PMID 33961781]; CNTNAP3B (BioGRID) [PMID 33961781]; COL18A1 (BioGRID) [PMID 33961781]; COLEC10 (IntAct/BioGRID) [PMID 26186194, 28514442, 33961781]; COLGALT1 (BioGRID) [PMID 33957083]; CST11 (BioGRID) [PMID 33961781]; DDOST (BioGRID) [PMID 33957083]; DGCR2 (BioGRID) [PMID 33961781]; DNAJC3 (BioGRID) [PMID 33961781]; DPM2 (BioGRID) [PMID 33961781]; DUOXA2 (BioGRID) [PMID 33961781]; DYNLL1 (IntAct/BioGRID/HPRD) [PMID 16169070]; ECEL1 (BioGRID) [PMID 33961781]; ECPAS (BioGRID) [PMID 20682791]; EDEM1 (BioGRID) [PMID 32423001]; EDEM2 (BioGRID) [PMID 33961781]; EDEM3 (BioGRID) [PMID 33961781]; EGFL8 (IntAct/BioGRID) [PMID 26186194, 28514442, 33961781]; ELAVL1 (BioGRID) [PMID 19322201]; EMC1 (BioGRID) [PMID 33957083]; ENTPD2 (BioGRID) [PMID 33961781]; EPPIN-WFDC6 (BioGRID) [PMID 33961781].
DNAJB9 interacts with ERP29 (BioGRID) [PMID 33957083]; EXT2 (BioGRID) [PMID 33961781]; F10 (BioGRID) [PMID 33961781]; FAM136A (IntAct/BioGRID) [PMID 28514442, 33961781]; FGF3 (IntAct/BioGRID) [PMID 28514442, 33961781]; FGFR3 (BioGRID) [PMID 33961781]; FGFR4 (BioGRID) [PMID 33961781]; FOXRED2 (BioGRID) [PMID 33961781]; FSCN1 (IntAct/BioGRID/HPRD) [PMID 16169070]; GABRD (IntAct/BioGRID) [PMID 28514442, 33961781]; GALNT12 (BioGRID) [PMID 33961781]; GALNT18 (BioGRID) [PMID 33961781]; GANAB (BioGRID) [PMID 33957083]; GARIN6 (IntAct/BioGRID) [PMID 21988832]; GLT6D1 (BioGRID) [PMID 33961781]; GNB1L (BioGRID) [PMID 33957083]; GRIA3 (IntAct/BioGRID) [PMID 28514442, 33961781]; GRIK1 (IntAct) [PMID 35914814]; GSR (BioGRID) [PMID 33957083]; H6PD (BioGRID) [PMID 33961781]; HLA-DQB1 (BioGRID) [PMID 33961781]; HNF4A (BIND) [PMID 14988562]; HPN (BioGRID) [PMID 33961781]; HS6ST2 (BioGRID) [PMID 33961781]; HSP90B1 (BioGRID) [PMID 33957083].
DNAJB9 interacts with HSPA5 (BioGRID) [PMID 18400946, 33961781]; HYOU1 (BioGRID) [PMID 33957083]; IDUA (BioGRID) [PMID 33961781]; IGF1R (BioGRID) [PMID 33961781]; IKBIP (BioGRID) [PMID 33957083]; JMJD8 (BioGRID) [PMID 33961781]; KCNK16 (BioGRID) [PMID 26186194]; LAMA5 (BioGRID) [PMID 33961781]; LAMB1 (BioGRID) [PMID 33961781]; LAMB3 (BioGRID) [PMID 33961781]; LLCFC1 (BioGRID) [PMID 33961781]; LMAN1 (BioGRID) [PMID 33957083]; LNPEP (BioGRID) [PMID 33961781]; LOXL2 (BioGRID) [PMID 33961781]; LOXL4 (BioGRID) [PMID 33961781]; LRIG2 (BioGRID) [PMID 33961781]; LRP5 (BioGRID) [PMID 33961781]; LRPAP1 (BioGRID) [PMID 33957083]; LRRC4C (IntAct/BioGRID) [PMID 28514442]; LYZL1 (IntAct/BioGRID) [PMID 28514442]; LYZL2 (IntAct/BioGRID) [PMID 28514442, 33961781]; MAN2A2 (BioGRID) [PMID 33961781]; MAN2B1 (BioGRID) [PMID 33961781]; MAN2B2 (BioGRID) [PMID 33961781]; MANSC1 (IntAct/BioGRID) [PMID 28514442, 33961781].
DNAJB9 interacts with MARCHF5 (BioGRID) [PMID 34964862]; MAX (BIND) [PMID 12808131]; MBTPS1 (BioGRID) [PMID 33961781]; MCOLN2 (BioGRID) [PMID 33961781]; METRNL (BioGRID) [PMID 33961781]; MIA2 (BioGRID) [PMID 33961781]; MIA3 (BioGRID) [PMID 33957083, 33961781]; MR1 (BioGRID) [PMID 33961781]; MYL6 (IntAct/BioGRID/HPRD) [PMID 16169070]; NAB2 (BioGRID) [PMID 33961781]; NAGLU (BioGRID) [PMID 33961781]; NHLRC3 (BioGRID) [PMID 33961781]; NLGN2 (BioGRID) [PMID 33961781]; NOMO1 (BioGRID) [PMID 33961781]; NUCB2 (BioGRID) [PMID 33957083]; NUP210 (BioGRID) [PMID 33957083]; OGFOD3 (IntAct/BioGRID) [PMID 26186194, 28514442, 33961781]; OLFM2 (IntAct/BioGRID) [PMID 28514442, 33961781]; OLFM4 (BioGRID) [PMID 26186194]; OXSR1 (BioGRID) [PMID 33961781]; P2RX5 (IntAct/BioGRID) [PMID 28514442, 33961781]; P3H3 (BioGRID) [PMID 33961781]; P3H4 (BioGRID) [PMID 33961781]; P4HB (BioGRID) [PMID 33957083]; P4HTM (BioGRID) [PMID 33961781].
DNAJB9 interacts with PBXIP1 (BioGRID) [PMID 33961781]; PCSK5 (BioGRID) [PMID 33961781]; PCSK6 (BioGRID) [PMID 33961781]; PCYOX1 (BioGRID) [PMID 33961781]; PDGFRA (BioGRID) [PMID 33961781]; PDIA3 (BioGRID) [PMID 33957083]; PDIA4 (BioGRID) [PMID 33957083]; PDIA6 (BioGRID) [PMID 33957083]; PKD2L2 (BioGRID) [PMID 33961781]; PLAUR (IntAct/BioGRID) [PMID 26186194, 28514442, 33961781]; PLK1 (IntAct/BioGRID/HPRD) [PMID 16169070]; PLOD3 (BioGRID) [PMID 33957083]; PLXDC2 (IntAct/BioGRID) [PMID 28514442, 33961781]; POGLUT2 (BioGRID) [PMID 33961781]; POMGNT2 (BioGRID) [PMID 33961781]; POMK (BioGRID) [PMID 33961781]; POTEF (BioGRID) [PMID 33961781]; PPIB (BioGRID) [PMID 33957083]; PRDX4 (BioGRID) [PMID 33957083]; PRF1 (BioGRID) [PMID 33961781]; PRKCSH (BioGRID) [PMID 33957083]; PROZ (IntAct/BioGRID) [PMID 28514442, 33961781]; PTH2R (BioGRID) [PMID 33961781]; PTPRK (IntAct/BioGRID) [PMID 26186194, 28514442, 33961781]; PTPRU (BioGRID) [PMID 33961781].
DNAJB9 interacts with RAF1 (BioGRID) [PMID 36244648]; RAMP1 (BioGRID) [PMID 33961781]; RCN1 (BioGRID) [PMID 33957083]; RCN2 (BioGRID) [PMID 33957083]; RFK (IntAct/BioGRID/HPRD) [PMID 16169070]; RNASE4 (BioGRID) [PMID 33961781]; RXFP1 (BioGRID) [PMID 33961781]; SCARA3 (IntAct/BioGRID) [PMID 26186194, 28514442, 33961781]; SCNN1A (BioGRID) [PMID 33961781]; SEL1L3 (BioGRID) [PMID 33961781]; SELENOF (BioGRID) [PMID 33957083]; SEMA3B (BioGRID) [PMID 33961781]; SEMA3C (BioGRID) [PMID 33961781]; SEMA4B (BioGRID) [PMID 33961781]; SEMA4G (BioGRID) [PMID 33961781]; SEMA6B (BioGRID) [PMID 33961781]; SFTPC (BioGRID) [PMID 18400946]; SGCD (IntAct/BioGRID) [PMID 26186194, 28514442, 33961781]; SGSH (BioGRID) [PMID 33961781]; SLC16A8 (IntAct/BioGRID/HPRD) [PMID 16169070]; SLCO1A2 (BioGRID) [PMID 33961781]; ST14 (BioGRID) [PMID 33961781]; ST8SIA3 (IntAct/BioGRID) [PMID 28514442, 33961781]; STT3B (BioGRID) [PMID 33957083]; SUN1 (BioGRID) [PMID 33961781].
DNAJB9 interacts with SUN2 (BioGRID) [PMID 33961781]; TAF1 (BIND) [PMID 12808131]; TCEA2 (IntAct/BioGRID/HPRD) [PMID 16169070]; TCERG1 (BioGRID) [PMID 15456888]; THBS1 (BioGRID) [PMID 33961781]; THSD4 (BioGRID) [PMID 33961781]; TLL2 (BioGRID) [PMID 33961781]; TLR7 (BioGRID) [PMID 33961781]; TMED6 (IntAct/BioGRID) [PMID 28514442, 33961781]; TMEM131 (BioGRID) [PMID 33961781]; TMEM30A (BioGRID) [PMID 26186194]; TMEM43 (BioGRID) [PMID 33961781]; TMPRSS13 (BioGRID) [PMID 33961781]; TNFSF11 (IntAct/BioGRID) [PMID 26186194, 28514442, 33961781]; TNFSF14 (BioGRID) [PMID 33961781]; TOR1B (BioGRID) [PMID 33961781]; TOR3A (BioGRID) [PMID 33961781]; TRHDE (IntAct/BioGRID) [PMID 28514442, 33961781]; TTC13 (BioGRID) [PMID 33961781]; TTC17 (BioGRID) [PMID 33961781]; TXNDC5 (BioGRID) [PMID 33957083]; UGGT1 (BioGRID) [PMID 33957083]; UGGT2 (BioGRID) [PMID 33957083, 33961781]; UXS1 (BioGRID) [PMID 33961781]; VCP (BioGRID) [PMID 18400946].
DNAJB9 interacts with WFDC6 (BioGRID) [PMID 33961781]; ZACN (IntAct/BioGRID) [PMID 26186194, 28514442, 33961781].